Gene set: PMC6627153 F4
Species: Homo sapiens
Database: Enrichr library PFOCR Pathways 2023
Study: PMC6627153
Set type: genes read from a pathway figure of a published paper
Resource: https://pfocr.wikipathways.org/

Genes (15):
GM10499, GM8909, H2-BL, H2-D1, H2-K1, H2-Q1, H2-Q10, H2-Q2, H2-Q4, H2-Q6, H2-Q7, H2-T-PS, H2-T23, LILRB4A, LILRB4B
